Compound: PD228131
Species: Homo sapiens
Database: Probes & Drugs

Targets (4):
- HTT (huntingtin): biochemical pActivity 4.9
- LMNA (lamin A/C): biochemical pActivity 7.0
- MAPT (microtubule associated protein tau): biochemical pActivity 4.65
- NCOA3 (nuclear receptor coactivator 3): cellular pActivity 5.08
